# STT3A

Organism: Homo sapiens
Source: miEAA, NPInter mature

microRNAs (56):
- hsa-miR-10b-3p
- hsa-miR-1279
- hsa-miR-1323
- hsa-miR-145-3p
- hsa-miR-153-3p
- hsa-miR-15b-3p
- hsa-miR-181d-5p
- hsa-miR-183-3p
- hsa-miR-200a-3p
- hsa-miR-200b-3p
- hsa-miR-200c-3p
- hsa-miR-205-3p
- hsa-miR-2052
- hsa-miR-20a-3p
- hsa-miR-2116-3p
- hsa-miR-216a-3p
- hsa-miR-217-5p
- hsa-miR-22-3p
- hsa-miR-3163
- hsa-miR-3180-3p
- hsa-miR-328-3p
- hsa-miR-335-3p
- hsa-miR-340-3p
- hsa-miR-371a-3p
- hsa-miR-375-3p
- hsa-miR-4273
- hsa-miR-4328
- hsa-miR-448
- hsa-miR-452-3p
- hsa-miR-490-3p
- hsa-miR-495-3p
- hsa-miR-509-3-5p
- hsa-miR-509-3p
- hsa-miR-513a-3p
- hsa-miR-520d-3p
- hsa-miR-524-3p
- hsa-miR-548a-3p
- hsa-miR-548c-3p
- hsa-miR-548d-3p
- hsa-miR-548e-3p
- hsa-miR-548f-3p
- hsa-miR-548g-3p
- hsa-miR-548o-3p
- hsa-miR-550a-3p
- hsa-miR-551b-3p
- hsa-miR-579-3p
- hsa-miR-580-3p
- hsa-miR-586
- hsa-miR-600
- hsa-miR-649
- hsa-miR-651-5p
- hsa-miR-656-3p
- hsa-miR-663b
- hsa-miR-6807-3p
- hsa-miR-9-3p
- hsa-miR-944
